Organism: Saccharomyces cerevisiae S288C
Source: Gene Ontology annotations
Aspect: cellular component
Evidence codes: IBA biological aspect of ancestor; IDA direct assay; IEA electronic annotation; IMP mutant phenotype; IPI physical interaction; ISA sequence alignment; NAS non-traceable author statement

Genes annotated directly (21):
- CDC34: part of, IDA PMID:14747994; IPI PMID:14747994; IDA PMID:9346238; IPI with CDC53 PMID:9346238; 2 more
- CDC4: part of, IDA PMID:14747994; IDA PMID:9346238; IPI with SKP1 PMID:9346238; IDA PMID:9346239; 2 more
- CDC53 (cullin CDC53): part of, IDA PMID:14747994; IPI PMID:14747994; IDA PMID:19882662; IDA PMID:9346238; 7 more
- CKS1 (cyclin-dependent protein kinase regulatory subunit CKS1): part of, IBA
- DAS1: part of, IDA PMID:11283612; IDA PMID:14747994; IPI PMID:14747994; IPI with SKP1 PMID:14747994
- DIA2: part of, IDA PMID:14747994; IPI PMID:14747994; IDA PMID:16421250
- GRR1: part of, IDA PMID:14747994; IMP PMID:9736614; IEA
- HRT1: part of, IDA PMID:10385629; IPI with CDC4 PMID:10385629; IPI with CDC53 PMID:10385629; IPI with CDC34 PMID:10385629; 4 more
- HRT3: part of, IDA PMID:10582239; IDA PMID:14747994; IPI PMID:14747994; IPI with SKP1 PMID:14747994; 2 more
- LUG1 (Lug1p): part of, IDA PMID:11283612; IPI PMID:14747994; IBA
- MDM30: part of, IDA PMID:14747994; IPI PMID:14747994; IPI with SKP1 PMID:14747994; IPI with CDC53 PMID:18353967
- MET30: part of, IDA PMID:33443148; NAS PMID:9499404; IDA PMID:9716410; IEA
- MFB1 (Mfb1p): part of, IBA; ISA PMID:9635407
- PFU1 (Pfu1p): part of, IDA PMID:14747994; IPI with SKP1 PMID:14747994; IBA
- RAD7 (UV-damaged DNA-binding protein RAD7): part of, IBA
- SAF1: part of, IDA PMID:11283612; IPI PMID:14747994; IMP PMID:17517885; IPI with SKP1 PMID:17517885; 1 more
- SKP1: part of, IDA PMID:14747994; IPI PMID:14747994; IDA PMID:9346238; IPI with CDC4 PMID:9346238; 4 more
- SKP2: part of, IDA PMID:14747994; IPI with SKP1 PMID:14747994
- UCC1 (Ucc1p): part of, IDA PMID:14747994; IPI with SKP1 PMID:14747994
- UFO1: part of, IDA PMID:11283612; IPI with CDC53 PMID:14506225; IPI with SKP1 PMID:14506225; IDA PMID:14747994; 3 more
- YDR131C (uncharacterized protein): part of, IDA PMID:10582239; IDA PMID:14747994; IPI PMID:14747994; IPI with SKP1 PMID:14747994

GO term: SCF ubiquitin ligase complex
A ubiquitin ligase complex in which a cullin from the Cul1 subfamily and a RING domain protein form the catalytic core; substrate specificity is conferred by a Skp1 adaptor and an F-box protein. SCF complexes are involved in targeting proteins for degradation by the proteasome. The best characterized complexes are those from yeast and mammals (with core subunits named Cdc53/Cul1, Rbx1/Hrt1/Roc1).
Identifier: GO:0019005
Synonyms: CDL1 complex; CRL1 complex; Cul1-RING ubiquitin ligase complex; cullin-RING ligase 1; SCF complex; Skp1/Cul1/F-box protein complex
Parent terms: is a cullin-RING ubiquitin ligase complex
Child terms with annotated genes: nuclear SCF ubiquitin ligase complex (2)
